Organism: Homo sapiens
Source: MSigDB 2026.2.Hs, GO biological process

Members (5):
BMP2, LHX1, SIX3, WNT2B, WNT7B

Set: GOBP_FOREBRAIN_REGIONALIZATION
forebrain regionalization
Exact source: GO:0021871
